# lymphoplasmacytic lymphoma

Organism: Rattus norvegicus
Source: Alliance of Genome Resources disease annotations
Evidence codes: IEA electronic annotation

A B-cell lymphoma characterized by the accumulation of monoclonal cells in the bone marrow and peripheral lymphoid tissues, and associated with the production of serum immunoglobulin M (IgM) monoclonal protein.

Associated genes (7):
- Cxcr4 (C-X-C motif chemokine receptor 4): implicated via orthology, IEA based on CXCR4 (Hsa)
- Fcgr3a (Fc gamma receptor 3A): implicated via orthology, IEA based on FCGR3A (Hsa)
- Gpx3 (glutathione peroxidase 3): marker via orthology, IEA based on GPX3 (Hsa)
- Il10 (interleukin 10): implicated via orthology, IEA based on IL10 (Hsa)
- Il6 (interleukin 6): implicated via orthology, IEA based on IL6 (Hsa)
- Irf4 (interferon regulatory factor 4): marker via orthology, IEA based on IRF4 (Hsa)
- Myd88 (MYD88, innate immune signal transduction adaptor): implicated via orthology, IEA based on MYD88 (Hsa)

Identifier: DOID:0060901
Synonyms: familial Waldenstrom's macroglobulinaemia; familial Waldenstrom macroglobulinaemia; familial Waldenstrom macroglobulinemia; familial Waldenstroms macroglobulinaemia; immunocytoma; lymphoplasmacytic lymphoma with IgM gammopathy
Parent terms: is a lymphoproliferative syndrome; is a vascular hemostatic disease; is a plasma cell neoplasm; is a B-cell lymphoma; is a Paraproteinemias; is a macroglobulinemia
